Kidney Degeneration MP:0009641
Mus musculus, Enrichr library MGI Mammalian Phenotype Level 4 2024

Set type: genes associated with a phenotype
Resource: http://www.informatics.jax.org/

Genes (14):
Mxi1, Kif26b, Pikfyve, Fah, Mtss1, Slc47a1, Glis2, Vamp8, Nos3, Ptgs2, Sdc4, Bcl2, Hsd17b2, Tns1
